Organism: Homo sapiens
Source: miEAA, NPInter mature

microRNAs (64):
hsa-miR-106a-3p hsa-miR-1197 hsa-miR-1288-3p hsa-miR-143-3p hsa-miR-149-3p hsa-miR-155-3p hsa-miR-16-1-3p hsa-miR-181b-3p hsa-miR-18a-3p hsa-miR-18b-5p hsa-miR-190a-5p hsa-miR-192-3p hsa-miR-194-3p hsa-miR-1972 hsa-miR-19b-1-5p hsa-miR-200b-5p hsa-miR-200c-3p hsa-miR-203a-3p hsa-miR-21-3p hsa-miR-215-5p hsa-miR-25-3p hsa-miR-300 hsa-miR-3065-3p hsa-miR-31-3p hsa-miR-3161
hsa-miR-3169 hsa-miR-32-3p hsa-miR-320a-3p hsa-miR-320b hsa-miR-320c hsa-miR-320d hsa-miR-330-3p hsa-miR-363-3p hsa-miR-3666 hsa-miR-367-3p hsa-miR-373-3p hsa-miR-374c-5p hsa-miR-376c-3p hsa-miR-381-3p hsa-miR-410-3p hsa-miR-429 hsa-miR-4307 hsa-miR-4735-5p hsa-miR-493-5p hsa-miR-499a-3p hsa-miR-518d-3p hsa-miR-518e-3p hsa-miR-518f-3p hsa-miR-519a-3p hsa-miR-519b-3p
hsa-miR-519c-3p hsa-miR-520c-3p hsa-miR-522-3p hsa-miR-523-3p hsa-miR-526a-5p hsa-miR-575 hsa-miR-578 hsa-miR-613 hsa-miR-618 hsa-miR-655-3p hsa-miR-6835-3p hsa-miR-877-3p hsa-miR-92a-1-5p hsa-miR-92b-3p

microRNA set: ARL2BP
